Gene list: PMC4584279 F3
Species: Homo sapiens
Database: Enrichr library PFOCR Pathways 2023
Study: PMC4584279
Set type: genes read from a pathway figure of a published paper
Resource: https://pfocr.wikipathways.org/

Genes (10):
- EGR2 (early growth response 2)
- RELB (RELB proto-oncogene, NF-kB subunit)
- BCL10 (BCL10 immune signaling adaptor)
- GRB2 (growth factor receptor bound protein 2)
- PLCG2 (phospholipase C gamma 2)
- CCL20 (C-C motif chemokine ligand 20)
- SYK (spleen associated tyrosine kinase)
- EGR3 (early growth response 3)
- CARD9 (caspase recruitment domain family member 9)
- RAF1 (Raf-1 proto-oncogene, serine/threonine kinase)
